Organism: Xenopus tropicalis
Source: Alliance of Genome Resources disease annotations
Evidence codes: IEA electronic annotation

Associated genes (1):
- rhag (Rh associated glycoprotein): implicated via orthology, IEA based on RHAG (Hsa)

Disease: Rh deficiency syndrome
A hemolytic anemia that is characterized by deficiency of Rh antigens, has material basis in homozygous or compound heterozygous mutation in the RHAG gene on chromosome 6p12.
Identifier: DOID:0050641
Synonyms: RH-mod syndrome; RHN; Rh-null disease; RH-NULL HEMOLYTIC ANEMIA, REGULATOR TYPE; Rh-null, regulator type; Rh-null syndrome
Parent terms: is a syndrome; is a hemolytic anemia
